Organism: Caenorhabditis elegans
Source: Gene Ontology annotations
Aspect: molecular function
Evidence codes: IBA biological aspect of ancestor

Genes annotated directly (3):
- cat-1 (Major facilitator superfamily (MFS) profile domain-containing protein): enables, IBA
- unc-17 (Vesicular acetylcholine transporter unc-17): enables, IBA
- vpat-1 (MFS domain-containing protein;Major facilitator superfamily (MFS) profile domain-containing protein): enables, IBA

GO term: monoamine:proton antiporter activity
Enables the transfer of a solute or solutes from one side of a membrane to the other according to the reaction: H+(out) + monoamine(in) = H+(in) + monoamine(out).
Identifier: GO:0015311
Synonyms: monoamine:hydrogen antiporter activity
Parent terms: is a monoamine transmembrane transporter activity; is a proton transmembrane transporter activity; is a antiporter activity
